Set: PMC5436301 F2
Species: Homo sapiens
Database: Enrichr library PFOCR Pathways 2023
Study: PMC5436301
Set type: genes read from a pathway figure of a published paper
Resource: https://pfocr.wikipathways.org/

Genes (9):
- ATR (ATR checkpoint kinase)
- BRCA1 (BRCA1 DNA repair associated)
- FAAP24 (FA core complex associated protein 24)
- FANCD2 (FA complementation group D2)
- FANCI (FA complementation group I)
- FANCM (FA complementation group M)
- POLK (DNA polymerase kappa)
- REV1 (REV1 DNA directed polymerase)
- SLX4 (SLX4 structure-specific endonuclease subunit)
